Organism: Mus musculus
Source: MSigDB 2026.2.Mm, Mammalian Phenotype Ontology

Members (32):
- Aldh1a2 (aldehyde dehydrogenase family 1, subfamily A2)
- Bdnf (brain derived neurotrophic factor)
- Chrd (chordin)
- Crkl (Crk like proto-oncogene, adaptor protein)
- Dst (dystonin)
- Egr2 (early growth response 2)
- Erbb2 (erb-b2 receptor tyrosine kinase 2)
- Erbb3 (erb-b2 receptor tyrosine kinase 3)
- Eya1 (EYA transcriptional coactivator and phosphatase 1)
- Gfra1 (glial cell line derived neurotrophic factor family receptor alpha 1)
- Hoxa1 (homeobox A1)
- Lmx1a (LIM homeobox transcription factor 1 alpha)
- Mecom (MDS1 and EVI1 complex locus)
- Nedd4 (neural precursor cell expressed, developmentally down-regulated 4)
- Neurog1 (neurogenin 1)
- Neurog2 (neurogenin 2)
- Nr2f1 (nuclear receptor subfamily 2, group F, member 1)
- Nrg1 (neuregulin 1)
- Nrtn (neurturin)
- Ntf3 (neurotrophin 3)
- Ntf5 (neurotrophin 5)
- Ntrk2 (neurotrophic tyrosine kinase, receptor, type 2)
- Ntrk3 (neurotrophic tyrosine kinase, receptor, type 3)
- Phox2a (paired-like homeobox 2a)
- Phox2b (paired-like homeobox 2b)
- Prdm12 (PR domain containing 12)
- Ptch1 (patched 1)
- Ptk7 (PTK7 protein tyrosine kinase 7)
- Rdh10 (retinol dehydrogenase 10 (all-trans))
- Tbx1 (T-box 1)
- Tfap2a (transcription factor AP-2, alpha)
- Zic5 (zinc finger protein of the cerebellum 5)

Gene list: MP_ABNORMAL_GLOSSOPHARYNGEAL_GANGLION_MORPHOLOGY
any structural anomaly of the two groups of sensory neuron cell bodies associated with the ninth cranial nerve
Exact source: MP:0001096
